# LINC00852

Organism: Homo sapiens
Source: miEAA, NPInter mature

microRNAs (9):
hsa-miR-212-5p, hsa-miR-30e-3p, hsa-miR-335-3p, hsa-miR-365a-3p, hsa-miR-365b-3p, hsa-miR-423-5p, hsa-miR-613, hsa-miR-668-3p, hsa-miR-7-2-3p
